# tubulin-glutamic acid ligase activity

Organism: Gallus gallus
Source: Gene Ontology annotations
Aspect: molecular function
Evidence codes: IBA biological aspect of ancestor; IEA electronic annotation

Catalysis of the posttranslational transfer of one or more glutamate residues to the gamma-carboxyl group(s) of one or more specific glutamate residues on a tubulin molecule.

Genes annotated directly (3):
- TPGS1 (tubulin polyglutamylase complex subunit 1): enables, IBA
- TTLL11 (tubulin tyrosine ligase like 11): enables, IBA
- TTLL2 (tubulin tyrosine ligase like 2): enables, IBA

Genes annotated directly: enables, IBA; IEA (6):
TTLL4, TTLL5, TTLL6, TTLL9, TTLL1, TTLL7

Identifier: GO:0070740
Synonyms: tubulin glutamylase activity; tubulin-glutamate ligase activity
Parent terms: is a protein-glutamic acid ligase activity
